# miR-203 (microRNA 203a)

Organism: Homo sapiens
Source: LncTarD

Negatively regulated targets (1):
- HULC (hepatocellular carcinoma up-regulated long non-coding RNA): Hepatocellular carcinoma, sponge, cell proliferation(-);cell metastasis(-); PMID 26179263
